Organism: Homo sapiens
Source: Enrichr library Jensen TISSUES (part 3 of 6)
Set type: genes or proteins expressed in a tissue or cell type
Resource: http://tissues.jensenlab.org/

Genes, continued:
GZMH, TLL2, HMGN2, PLAU, MCM8, PDZD9, COPS7B, PNPLA1, SCAF8, PRKAA1, CFAP298, ADAM28, BTG3, MRPS30, SENP2, ZNF493, DPP4, MYCL, BHLHE22, SERAC1, CHD6, KATNIP, ENDOU, DDX56, PLD2,
SMG8, PLOD2, ADAM8, RNF222, PTDSS2, VGF, RGS22, RAB40B, CBL, CD8A, FAM153B, IPO5, ZNF543, CHD1, ASAP1, RCL1, SCN2B, FOXH1, CAPN2, UEVLD, PDHA1, ZFP42, ZNF624, EGF, CTNND2,
SLC38A6, TMEM215, PLRG1, CHRNA4, RNPS1, LINC01545, NT5C2, ECI2, SLC39A5, ARHGEF1, PCOLCE, YBEY, ARHGEF19, ATG2B, ITM2A, DOCK3, XPNPEP1, TTC13, OR51M1, NCALD, BBS1, NARS1, SAFB, FLCN, TREM1,
RYK, TCP10L3, FBXO3, GADD45G, HYAL2, ATP6AP1L, DIP2B, C1orf216, VPS54, MRPS5, LHX1, FOXRED2, CD40, PPP1R26, LRRN4, CYP2U1, SPRING1, GRB10, HOXA4, ARHGEF28, RBKS, TRIM52, ADAP2, UPK1B, TAFA2,
BMP1, SLITRK5, LXN, UBXN4, RHOC, CD1A, SIGLEC10, OR10G3, MIA2, LRP2, GAK, ANKRD9, MSC, POLH, BAMBI, SERF1B, POLL, C2CD4C, TMEM178A, ITGA11, GON7, DZIP1, DMAC2L, SYNM, DHCR7,
FGF19, CBX7, FAM241B, SOX2, KLF15, ATRIP, SHKBP1, SLC60A2, XAF1, DACT3, CFAP68, C10orf67, ELMOD3, STK32B, PFN3, CRACR2B, KSR2, OLFML2A, PDC, KCNV2, REN, CH25H, TMPRSS7, HTR1F, ZSWIM2,
TSPAN8, EDEM3, DHDH, KBTBD3, CYP4F2, RPS11, RIMOC1, L3MBTL2, SMCO2, SCN2A, CA8, DPP10, CCN3, GPD1L, SMIM24, TRPS1, UGT2A3, CCDC78, SBNO2, AMELY, ETNK2, UQCC6, SCRG1, CASP8, MPPED2,
OGFR, PRKACA, GPRC5D, FUT2, SEC61G, SF3A1, CELF5, MPP3, DESI1, NAA15, SPAG7, PAPOLB, ZNF487, KIF26A, SFRP1, EPHA3, TMEM229A, P2RY11, BIRC2, SPNS3, PLPBP, CDK5R1, KANSL1, TLE5, FLRT3,
FAM184A, RNF13, ZDHHC16, MRAP2, SOX9, PCBP2, DKK3, TTC1, DR1, HYKK, IFT27, EXOC3L2, CRY1, PXYLP1, TTPAL, SLC25A47, TRMT61B, RXRA, DHX8, FXYD5, STS, CPSF1, SORBS2, CCDC77, PDHX,
CDC42EP3, STOML1, PPP1R36, CA14, ECH1, HOPX, ICA1, AGTR2, LOC100286914, EIF2S3B, C1QBP, RPS27A, SHC1, ULK1, GNAZ, SIAH2, RANGRF, NPC1, SNX14, SYNE2, NRSN1, MGST2, ANLN, SUMO3, COPS7A,
FAM111B, OPRK1, TTC17, KERA, ZNF462, IGFBP6, GCNT2, PTPRJ, FAM131C, ATP11A, YJU2, SLC52A1, TNFRSF17, CORO1A, DISP2, SLC35B1, FOXO4, E7ENX8, MCC, MRPL24, SNX33, FXYD7, TMEM135, MKRN1, FOXD4,
EVI2A, POFUT4, ZC3H4, GMEB1, KHDC4, SART1, SLFN13, RAP2C, RRP8, SSTR3, MBOAT4, SAMD9, DTHD1, SH3BP2, CUL7, RHBDD3, ETFB, OR10A5, HIBCH, PLEKHB1, CARF, KRT19, FAM78A, SYVN1, ALX4,
MEIS2, TRDMT1, STAMBPL1, LOC100134091, WEE1, EXTL1, RTL8A, MPEG1, LIPT1, FBXL12, KIAA1755, LRRC37A3, TRIM42, CCDC50, GLIPR2, GAREM1, TMEM51-AS2, TXNDC9, ADAMTS2, MSL2, SOX1, SRM, ADAMTSL3, ATP2A1, SENP7,
EP400, ZNF26, MLPH, BET1L, LASP1, NSUN4, RAB3A, SYT11, SFT2D3, GLTP, WFS1, UVSSA, SERPINB9, PTPRU, VEPH1, TOR1AIP1, GPRIN3, ING3, RSPH1, VCF1, SPCS1, GMEB2, PIN1, GFI1B, SIL1,
PILRA, POC1B, BLTP3A, CMTM5, DUSP29, NDUFB5, DLAT, TNIP1, AMACR, GJB2, GSTA2, DIP2C-AS1, AXL, SOCS1, ZNF440, FBXO10, TEKT1, G6PD, PGM2L1, ARMCX3, ZBTB5, RGP1, CPAMD8, NAPG, NKX2-2,
EPB41L3, CD3D, PLAAT2, RWDD3, CKAP5, LRRC4B, ADCY2, PGM3, CYC1, PLPP1, SERF2, COL12A1, NFKBID, ABHD17C, PLEKHG4B, RAMP1, KIF21B, ATP9A, PREP, SFN, NEFH, MBD3L5, TMEM67, TUBA1C, DRICH1,
RAPGEF5, OXT, NARS2, CLPS, LACC1, PLK5, PACSIN2, RAB2B, IFRD2, WDR54, WDR81, MYRFL, STX7, TRERF1, DCAF16, WNT9A, TMEM184B, TULP4, TICAM1, SRFBP1, CXCR3, DCDC2C, ELAC1, SEMA4F, NLRP12,
ADGRB3, SMARCC1, SRRM4, ALPK3, LEMD1, C1GALT1, DNMT1, P2RX6, MEGF6, TCAF1, ZNF573, SETD1A, GGT1, MAML2, SLC36A1, KRT24, FBXO42, TRIM55, SLC52A3, C8orf44, CARINH, ELP4, CTSB, ZCCHC4, FAM81B,
RSKR, DFFA, MORF4L2, PERP, PLEKHH2, CLK1, TMOD1, LY6E, DKC1, H2BC11, PLLP, PKIG, CGRRF1, PGAP2, FSAF1, SPINT3, RAB18, NMD3, GZMB, FAM50A, ANGPT1, RHBDL2, LYLDT1, TNS3, MAP9,
FRMD6, FKBP15, FCER2, SDSL, SLC7A4, ESM1, PLB1, GRAMD1A, MS4A6A, LUM, PTGR3, PI4K2B, PSEN1, PNISR, IGFLR1, CCT7, FAM131A, POU2F3, NANOS3, GPR183, CHST10, LAMTOR5, NAP1L5, ABCB4, PALLD,
ABCC1, SPPL3, TRIP10, FOXK2, ZNF322, CUL1, PALM, EMILIN3, IFT70A, RNLS, RNF167, SSX1, ZNF233, TWF2, MRM3, RPS23, SPMIP5, ZNF565, GUCA1B, CCIN, GLIS2, ODAM, GTPBP1, EFCAB11, PTPRN,
SPRED2, CBX4, UBE2O, ATP5F1D, HEXA, SLC23A3, RGS16, ODF2L, MLLT11, PPP3CA, PRMT8, XAGE3, ZDHHC2, CRK, PHTF1, HMCN1, CYP39A1, FAM234B, TRAPPC1, PLEKHO2, RWDD1, ELP6, FAM81A, BOK, ASB11,
GLA, TIMM17A, SLC28A2, PLAGL2, PHGDH, PIGQ, HSPA4, ATP13A2, SMIM11, GSTP1, CAPN9, ARHGAP21, LMO2, WFDC1, SMURF2, ZNF671, GPR137C, COL25A1, EPB41, SKAP1, GATA3, COL4A6, WNT10B, NUP62, PRSS8,
PIGG, COL6A3, HEXD, SELL, AFF2, KLF1, FZR1, CEACAM7, DGCR2, PSME2, MAP4K3, CLSTN1, MCEMP1, MT-ATP8, PLPP2, VPS4A, PI4KB, MPV17, MEGF11, PRR23C, FGR, EMC10, GRID2, MYL9, SLC6A5,
TAFAZZIN, SLC9A7, MTA2, NBL1, PIGR, SLC19A3, TGM6, PGBD1, FGF3, CBLL1, COPS9, DEPDC1, FAM182B, NIT1, MUC5B, PDPK1, MSN, HELQ, FNDC3A, CCL21, POLE3, AGPAT3, KRT82, ZFP36L1, PRNP,
CNDP2, AGO2, SKIC2, NAF1, ZSCAN1, SNAI1, CDC42EP5, VBP1, PLCB4, KIF2C, RGS18, CDKN2C, TNRC6A, ESR2, PCK1, CHMP5, ALG5, IFNG, CHLSN, ANKRD36, MYH13, TCF25, FBXW8, WBP1L, GGA3,
EFL1, STARD5, HOXB3, IRF7, ZNF397, HERC1, ERGIC2, LAT, WNT3A, BCLAF3, GSDMB, KRABD3, ETV3, NAT1, WNK1, TBC1D32, ZNF544, TMEM164, PROSER1, ACAT2, TOX2, ATP6V0D1, ENTPD6, ADAMTS15, COQ10A,
ZC3H12A, GPR3, ARMCX5, VNN2, PRR33, TP53INP2, SDHAF2, RNF7, SLC25A42, LGR5, RAD1, MCTS1, CCDC69, PP13004, CIRBP, PTPN18, HAP1, RPUSD2, MYBPC3, PRKCI, PPP2R1B, SLC35B4, IFT43, L3MBTL1, NT5DC2,
PPP4R3B, BAD, TOB2, ADCY10, STX17, DHX29, PLPPR5, CCL24, FOS, SPANXD, BRI3BP, C6orf62, H2AC11, SLMAP, N4BP2L1, LSG1, PEAK1, MDH1, ADH5, ENY2, NHS, RMDN3, GOLGA8R, BCKDHA, GPX3,
ZKSCAN8, RASSF1, RHBDF2, NIPA1, MDK, ZNF169, TRPM5, ST6GALNAC4, CELA2A, CCDC160, SERPINB8, CXCL17, CYTH3, WDR93, OVOL1, CLDN14, COPS5, KRTAP8-1, ST6GALNAC1, KIRREL1, MAP3K5, PPP2R2D, B3GNT3, LIPH, TSPYL4,
CELF3, CDC14B, TSPAN11, HOXB4, PARS2, CSF1R, PPFIA2, CFH, TMED1, BBX, TRAPPC13, PPP1R15A, COX6C, LANCL1, ACTRT3, INTS4, ALKAL2, MEA1, CGB7, HPDL, MRC1, SEMA6D, ATP2A3, RAB11FIP3, EXOC3L4,
FEN1, PACC1, ABCC11, FAM89B, SMG1, UBE2W, IGSF10, SCAF4, PCDHB11, GLIPR1L1, TPR, FTCD, GOLIM4, NMT2, DNAH17, PPM1F, UTP18, THYN1, PRKAG1, LIAT1, ASB2, DYNAP, KLHL42, MCRIP1, SRP68,
SPNS2, NCAPG, GDAP1L1, THEM4, GGT6, PLA2G12B, ZFAND6, NOS2, PMS2, GTSF1, SHTN1, BLCAP, RGS11, SRRM5, WDR4, SLC50A1, CCDC28B, SUMO1, ZNF202, CHRM1, PPCS, NTF4, C15orf40, MAD2L2, CCNH,
FAM111A, NFASC, TMEM221, NDUFA5, DUSP7, IK, TMEM18, D2HGDH, GNLY, H2AX, SLC38A7, SPARC, MED26, MCF2L, PRSS16, KIF2B, PACS1, TENT5A, ZP2, TCF3, DDR1, SEC61B, MCEE, MROH2A, PCSK7,
PRICKLE3, HBA1, KLRC3, CYB561A3, TNFSF13, PIPOX, KRT14, PPIP5K2, PPIL1, PLA2G4F, CLCC1, PGAM2, PRDX5, HTR2B, CNBD1, RAB24, HAO1, ATP5PF, LOC152586, TLN1, CATSPERT, ZNRF2, PLCG1, PLBD2, DYNC1LI2,
KLHL40, POLA1, PITPNC1, GIT2, NOA1, SLC2A10, AP2M1, UBAP2L, MAPK7, TCF7, PDE4DIP, ANKRD52, IL22RA2, DDN, POTEE, GCG, RITA1, NDC80, CIAO2B, ZNF841, BCL11A, ZC3H8, TOM1L1, LCMT2, ARHGEF10,
ATP1B4, ZNF652, FYB2, ANXA4, MTUS2, TIMP4, CLEC16A, AGBL4, GKN1, FAM218A, MBP, RARB, P2RY6, CST11, COG3, PRSS23, RAB2A, PHF13, ANKRD11, GSDMA, GZMK, VLDLR, OTP, PEAK3, MRTFB,
KRI1, DSE, KCNMB2, AKR1B10, CERS4, LYZL1, SRGAP2, TPSAB1, CLIC2, IMPACT, RBM11, ZNF362, CFAP61, ALOX5AP, TUBE1, PDK1, BAX, TBX2, FBXL20, CEP63, TYK2, FRS2, TMEM64, TRMT2B, TMEM200C,
THRA, PRR5-ARHGAP8, ZNF84, MTHFD1L, BRINP2, PHF20, MPZL1, KNDC1, COX11, STX5, SLAMF1, WASF3, KRT20, YI025, LRPAP1, ANGPTL2, HECA, ESCO2, SNRNP27, FZD5, WTIP, PKD1L1, RABL6, TPRG1L, RILP,
CTTNBP2NL, HR, NGEF, CEBPG, ANO5, MTMR11, BRWD3, PREPL, NHLRC3, GJB6, HCRT, PIK3C2B, TOX3, KRT17, DIP2A, RFXANK, CHD8, RNF111, PPM1D, AGAP7P, CD47, NCOA3, PKNOX1, ZFAND3, BTBD19,
CCK, AHNAK2, PGAM4, RAD21, TMC3, KDM4D, DLX1, SERPINA7, GPAT3, SRD5A1, MT-CO2, CD226, ABCD3, MRPL10, NMNAT2, FANK1, SLA2, CLDN4, TM4SF4, THG1L, TMEM117, KIF18A, GNA13, DRC10, CLIC4,
BCL2, ONECUT3, CLASP2, ASL, CXorf65, OXTR, VAMP5, PABIR2, ATP23, CCNI, ASB1, GAST, MT1M, SLC2A4, RBM34, IFI44, CD74, AIFM2, HAO2, CAMTA1, DIXDC1, ESAM, INSIG2, TGFBR3, TRIM7,
CCDC174, TMEM68, MST1R, WFIKKN1, SLC11A1, DSCAML1, ZNF837, ATOH7, SFXN3, H2AC6, IDI1, MRPL4, BTNL8, TAS2R60, LMF1, SELENON, SYNJ1, SPATS2L, LUC7L3, C10orf120, D6REZ9, GLCE, TXK, PWWP3B, DORIP1,
ULK2, ZIK1, SCML4, MED12L, TLR6, SAR1A, SPMIP3, PPP2R2C, PTGR2, MARCKSL1, NNT, Q9H388, MED25, USP53, MRPS17, SYCE1L, CYP2C19, TUSC2, LRP10, NMUR2, TMEM134, KLHL21, LDB1, RDH13, ADAM21,
IDO1, CREB3L1, DPH1, TM9SF1, ARRDC5, SULF2, ENDOD1, TIMM10B, MRPL2, STK35, SESN1, ARSG, AGK, MIR9-1HG, USF2, PRPF6, GAR1, MON1A, MAGEB4, RIMS1, MORN5, STX2, SEC14L1, KRTAP25-1, ZNF280A,
IFT20, SYTL4, NDUFS4, RPSA, RNF2, TBC1D12, RTBDN, GAB3, ITGBL1, VDR, MTA3, CD151, KCNK1, PANK1, CKAP4, PLCD4, WDR75, FTL, PRUNE1, CCDC8, SPMIP8, APOBEC3C, BACE2, CNEP1R1, CBX3,
ALAD, TMEM190, IRF1, RBM12, ITPA, KIF3A, ING1, ADCY6, NSRP1, TRIT1, ARSB, VPS26B, HEPH, ZNF750, GK, PLEKHH1, NES, PARVB, B3GALNT1, MRPS15, DOK2, TNKS, AASS, ETFBKMT, OR4C15,
BPIFB6, APLF, AC092811, CEP170, CSH2, CCN2, CCSER1, SUPT6H, EXOSC8, SUCLA2, NEUROG2, SF1, MCM7, ARHGAP11B, MELK, S100G, HCST, ACTR10, ASGR2, PITPNA, APEX2, KIAA1217, TPX2, E7EPV4, MLXIP,
RORA, CA5B, TMEM98, GUCY1A1, C19orf44, CCDC106, RUNX3, HSD17B13, MIS18BP1, LAMA1, SERINC5, CEACAM8, PHYH, SQLE, BCL2L14, SLC9C1, C11orf24, TLR3, CDKL2, MRPS28, NUF2, LZTS2, LYNX1, MAST4, APC,
GDF10, TSPY4, NHSL3, C2orf42, STX12, DEFB114, IL17RC, SNRPF, PMEPA1, MT-ND6, SLC35F4, GAS2L2, C18orf32, MYH11, AKAP11, RPTN, COL16A1, SCML1, NEURL1B, CFTR, PNPLA5, CYP2A7, SSR2, HSPH1, OXCT1,
CXCL3, HGF, AIMP2, CGN, ADAM15, ALG1, AP4E1, TSG101, TAF5, AKR1E2, SIM2, RAB22A, ZNF334, ZCCHC24, SDCBP2, SSBP2, BUD23, TARBP1, RUNX2, UQCRFS1, SLC44A3, FIBP, RDH5, E9PAM4, SUFU,
GABRG1, CD164, TMEM52B, PEX10, KLHDC8A, NUP210, TECR, CHDH, WDR35, ATP5IF1, PEX26, LRRC71, CDCP1, CAV2, ZNF584, CLN5, MED20, KHDC3L, TMA7, STMN1, GALNT16, DDX41, SEL1L, ETFDH, ATP8B2,
RGPD3, SC5D, PMPCB, MRI1, FYB1, PDK4, TMEM209, MCL1, JADE1, PEX12, NAT16, SAMSN1, CLN3, YWHAE, VMP1, SNX6, TMT1B, LSS, ROBO4, MT1X, ELP3, MYO18A, MTMR6, GCKR, BORCS7,
API5, NPR1, VPS13A, RRP12, GCDH, ASB3, FAM78B, OR10V1, PTK2, SPHK1, FRG2C, SCX, BIRC5, MYL2, ABCB8, ITGB5, ROCK1, PGAM1, APBA3, KCNJ5-AS1, TRIAP1, MGAT5, HELT, HYCC1, CBLIF,
CAPN15, LHPP, CDC40, ESS2, 61E3, AMPD3, POLR2C, PGBD2, SLC7A2, GALNT18, APRG1, CHRNA3, DEFB116, MED17, MOB2, MTSS2, CDK19, SLC8B1, NLRP1, FBRSL1, SAMD11, PARP6, BMP4, ASAP3, GSTO1,
HSPA2, UTS2, CCT4, FRMD4B, KCNK9, EFCAB10, E2F8, SETBP1, LRRC32, BEX5, SNCAIP, REXO4, APOE, DNAAF9, CENPW, WDR13, TRPT1, ANKRD2, MBNL3, DENND2C, CCNQ, MINDY2, CCNI2, POLR3E, PSMG2,
TPPP2, TEX44, MRPL13, C9orf57, FAM30A, TOM1L2, POLR3GL, COA3, SIX2, SUSD4, EML1, H3BPU6, NINL, C9orf72, BNIP5, RAB39A, SMC3, PPM1H, PLCXD1, GLCCI1, TCEAL2, KCND2, LOC100288332, ACOT9, MFHAS1,
RNF213, MYLK2, LSM1, MTARC1, IGFBPL1, NMRK1, MYOM1, ETV5, ZRSR2, WBP2, KCNK6, C7orf25, LRRC73, SMIM29, TSLIG1, SH2D3C, RPL18, FUBP1, MAGEC3, ZFHX3, I3L0F6, SCG2, PARP8, PPP3CC, PIAS1,
EFCAB3, EPS15, MRPL16, CLOCK, NLRX1, TOR1B, SH3TC1, COL9A1, ADA, CXorf58, CPA5, LUZP2, WDR43, ZNF695, LDLRAD1, NUBPL, PHIP, PCF11, ACADS, SCRN2, RBM23, BRIP1, YIPF6, SLC6A19, MEI1,
MS4A13, SCYL3, ADRB2, RABGGTA, GINS2, DDX11, F6X152, SLC25A3, CCSAP, NKPD1, ITPR3, TTC31, NGB, OCIAD2, VPREB3, MYL7, MOCS3, RPS17, YI029, DMXL1, WDR45B, FANCF, NRROS, WNT16, CYSLTR1,
UQCRC2, XAB2, DOCK1, GSTT1, DGKA, STXBP6, TFDP2, MMP1, KCNS2, SLC20A2, TMEM107, PTPRM, SLC39A7, INSC, GABBR1, MAFB, ARL15, FAM193B, EFNA5, ATP1A4, HKDC1, GPN3, OLFML1, SIRT7, NFE2L3,
AZU1, TRAF4, GMNN, C9orf43, RFK, SPATA20, SEC14L5, BDNF, FXR2, DGKD, NDOR1, C5orf58, ERMP1, AKR1B1, HSD17B10, ZNF345, PPM1G, PFDN4, FXYD1, ANKRD54, ALLC, LDB2, CLDN20, AGBL2, PTGS1,
NBPF20, CEP20, MINAR1, ISOC1, TMEM151A, MUCL1, CIMIP1, LOC101059935, NRXN3, CAD, FCGR1A, NAPA, RTN4, FBXW9, ELN, UCN, FTO, CTF1, SAP30BP, CDH18, TLCD4, SLC22A12, HAPLN1, DCAF12L2, LRRC53,
ZNF23, SIN3A, CPEB2, SPAG16, MS4A7, E2F1, ATP5PB, ANKRD16, VRK1, ABHD12, CREBBP, TTLL11, GALNT2, HNRNPU, ACSS2, TM4SF5, B9D2, CHPF, BCAT2, TMPO, HDAC5, DCAF12L1, DEFB107B, AIG1, CD33,
CERCAM, AADACL4, B4GALT2, LRRC40, EMP1, SCN4A, ACOX2, FBH1, ZBTB7C, CDKN1B, LILRB4, RNF4, PDZRN3, CD58, ZNF398, SEC23IP, XYLB, HS6ST1, SOX6, LZIC, ATF7IP, H2AC25, PITPNM1, GALNS, TECPR2,
RCOR3, AVL9, NUB1, DENND2B, MAP6, IRF2BPL, EIF3I, HNRNPL, CBX5, POLR2F, NPY, ROBO1, PDLIM4, STARD4, TRAF3, SRSF4, RASAL1, TRABD2A, DCTN1, CACNA1C, FADS3, Q1AN28, ZNF577, ODF2, TMEM33,
MRPS2, PODN, PDCD7, METTL18, PAF1, PXMP2, BFAR, TNK2, UTP4, HOXA5, VWCE, HERC6, TMIGD1, PABPC3, NT5DC1, ACP2, DCTN2, ZNF442, ATP10D, FUNDC2, FAIM, IGFL2, NKAIN2, CHI3L1, OR5L1,
MX1, ZC3H12B, FAM178B, ASIC1, CRELD2, UBTD1, RARG, POP5, PFKFB2, ANKRD13A, JMJD4, KPLCE, TSNAX, BZW1, BNIP1, ARHGAP25, NPAP1, RBPJL, STEAP4, CFI, DDX5, PRRC1, EML4, CEP85, FAM20B,
FAXC, WAPL, ALG2, NKTR, EZR, PSMB3, CTSC, OR2K2, SAMD4B, NFKBIA, PRSS48, NCAPH2, ARHGAP40, NOL6, USP49, MAP7D1, PLEK2, GPR152, PLCG2, ZNF780A, SCN9A, NR1D2, SGPL1, SLA, CKB,
SLC7A3, AIRE, CSRP1, NOXA1, HMGN3, DEUP1, DDX39B, ORC3, CILP, DRD2, SYPL1, UPF3B, IGSF22, PCDH1, LCORL, SEL1L3, SPMIP7, LIX1, TMCO1, TRAPPC14, CFAP300, CHEK2, PTGER4, PDZD11, DDX17,
FAM151B, CTBP2, ACTG2, DDX46, FOXRED1, TVP23C, ZNF140, CDCP2, TTLL10, EPO, CD19, FDX1, EZH1, EPSTI1, ABCA10, COPZ1, TNFSF4, SCNM1, MEST, LOC728763, KCNAB1, PAPSS2, PSMD12, TXNDC5, SHANK1,
RSAD2, MDH2, SNORC, PARL, SCMH1, CBLB, HELLS, MYO5C, ARPC1A, TMCO6, JKAMP, SPAG17, ZNF181, PELI2, WIPI2, R3HDM1, CHID1, RNF11, FAM3D, DCAF8, TUBA1A, AFDN, TDO2, SINHCAF, ZNF774,
MAPK9, THUMPD3, RTP5, MAX, PNMA1, EIF3A, ATP6V1H, ZNF425, IRX4, C1orf52, GLT6D1, ADPRH, SNTB1, PLA2G15, ZNF775, PRR22, TMPRSS3, GARIN3, IDH3A, IL13, RGS12, APH1A, HES2, CA1, UNC93B1,
TRAPPC6B, TRPM2, NCKAP1L, CISD1, TAF10, QTGAL, MYL3, SLC38A2, ADAMTS4, ARL13A, THBS4, RPL37A, TMPRSS11D, DYRK3, C2orf81, POLG, TMEM198, CCDC172, RLN3, SLC9A5, PUM2, FIS1, SYTL1, PTPN6, MCF2L2,
ZBED3, SIPA1L1, ZNF24, IGFBP5, ELK1, TRMT5, C1orf21, ZNF621, CENPE, ZNF680, SLC35B3, CDHR3, MARCO, ATF3, PAX6, CWC27, FRMD5, HPRT1, RPS19BP1, SPPL2A, C3orf18, LRRC45, UBE2J2, LCE3D, RPLP0,
S100A16, TMED8, DNAJC27, VDAC2, FUNDC1, VPS37A, IFNGR2, CCDC57, ATF2, SLC30A2, ZCCHC17, FGF7, PIK3R5, CACNA1G, FHL2, KDM4B, TXNDC11, MPPE1, PCDH11X, APH1B, APBB3, ZNF691, CA13, TPM2, KLHL14,
CCL19, TRAK2, CCDC134, AFAP1L1, POU2F2, SDF2L1, XRCC4, DAOA, ZNF595, ANKRD37, IL1RN, VPS52, ASIP, H2AC20, TMEM268, ARRB2, FDCSP, YBX2, PI4KA, MRPS7, DNAAF2, AGFG1, CLEC4E, SH3KBP1, PTPN9,
AP1G1, AGAP5, JMJD1C, TMEM43, PPP1CA, RBM6, PLP1, ROCK2, MTSS1, YIPF1, FABP3, TXLNB, INTS2, BAG6, CENPV, RASA1, FN3K, GPR160, ADAM32, FRRS1, TMEM52, LRRC28, ADAMTS20, RIGI, ZNF507,
GANC, ANKRD20A2P, KCNJ8, OR2D3, CREB1, POLR2H, TRAPPC5, ELAC2, RAB3B, FGF9, GTF3C3, WRN, DGKE, CASTOR3P, PRRT2, HLX, LY6D, MTURN, IRF6, LCAT, ALKBH2, MGLL, VPS37B, LILRA4, NOX4,
MTCL2, LIME1, EP400P1, RIOK2, ACAD8, SLC35B2, TPM3, KANK1, H2AC17, SULT1A1, CAP2, ARHGAP33, I3L0H9, ANKRD42, GCNT7, NREP, RALY, DUSP11, MCF2, SAMD12, HSPA8, TRIM32, TRMO, POLD1, FANCD2,
HLA-DQA1, CEBPB, S100B, ECE1, HINT1, ARID4A, MEIS1, HNRNPDL, LRWD1, GALNT15, ZNF570, C8G, ATG16L1, SLIRP, NABP2, OLFM4, PRSS3, COL9A3, TBC1D23, DHX16, MRPS14, SGO2, LIN52, RNF113A, GRAMD1C,
SMIM2, AFAP1, TP53BP2, GOT1L1, GNAO1, CMIP, SEMA3F, SGPP2, PRXL2B, FBXO2, XPOT, ZDHHC13, NKAPD1, ATP5MF, PROCR, RTN2, MAPK11, ZFP69, SLC31A2, GYG2, OAS1, POT1, CD38, MRPS11, VAV3,
VPS53, TNNC1, PPP1R16B, ASAH1, SFRP5, RASSF9, EFNB1, NMT1, TFPI2, FAM187B, WFDC5, PVRIG, RGS1, FCER1A, MICAL3, DDC, FAM222A, CPEB4, POF1B, SDR39U1, ZNF610, PSMD5, CCDC40, ITGAV, FLJ22184,
POU3F4, RALA, HPS1, SYTL5, POU6F2, SURF6, KCNC1, NEURL2, CCDC27, HOXD11, PRSS12, PTER, FAM25G, ERRFI1, GAGE12J, TIPE3, MAPK8IP2, SCG5, ANGPT2, FAM184B, APRT, MIEN1, ALKBH3, ACY3, ERBB4,
RNF130, ZSCAN23, SDHAF4, ASTE1, SYNJ2, EHD3, TMED4, DELE1, PIK3CB, CHIT1, TNFRSF18, UBA6, CDKN1C, ZNF90, SNX1, SGMS2, FOXD4L4, AGXT2, VOPP1, BLVRB, KDM5A, THAP2, FBXO28, CIMAP1B, MTOR,
SERHL2, TRIM17, ST18, NPFF, TEKT5, TADA2B, DIRAS3, BROX, PCM1, ZNF789, MAFF, MTFP1, BCAS3, RAP2B, CEMIP, KIAA0586, PELO, TDRD9, MIOX, FHOD3, NRIP1, OTOF, BRD8, KLHL24, UBXN10,
PTGDR2, FASTKD4, ACAT1, POTEG, PAGR1, C1orf35, KLB, MRPS22, MIMS1, ARL2BP, RORC, C4orf36, SMARCB1, SIKE1, DUSP6, MOB1B, GTF2H2, DPPA5, NEK7, ZNF296, CSAD, RIMS3, CALR, PMM2, KCTD10,
PASK, GPSM2, CCR5, PDE6D, CHMP1A, HIKESHI, CELF2, C21orf58, GSTCD, GNPDA1, BBOF1, NAXD, NOM1, ZNF488, ZNF100, MAPKAPK5, COQ8B, NCOR2, UBE2H, PECR, MCCC1, HHIPL1, RHOA, LRRC8C, LOXHD1,
MTMR2, NUBP1, FAM185A, VSIG4, SBSPON, RABEP1, CRIM1, CRYAB, TMEM14C, TMEM45B, NOC2L, RABEPK, B2M, THEMIS, PCSK1, PPP1R1B, PLD1, DCUN1D2, RAB3GAP1, EIF2A, SYDE2, SS18, RPS6KA1, TMEM263, RFLNB,
TMPRSS11B, MFSD6, TES, FGF8, SOX13, ZNF799, SLC31A1, RAP1B, RNF103, CELA3B, CYP4F3, FRMD4A, BCL2A1, ACP6, H1-10, SYAP1, SEC31A, BSDC1, C1orf122, IFI16, ORAI2, MATCAP1, SERP1, GSS, TBC1D31,
GTF2A2, TTLL13, CSNK1E, ZFYVE21, PAX8, CDH24, ATP1A3, WNT9B, ENAM, TSPAN7, NR0B2, DENND4B, ATP2B1, BCAT1, BICD2, GRHL1, OR51J1, SERPING1, CACHD1, LRRK2, MMP24, POLE2, HERC4, GRPEL1, CIART,
OR1K1, RXRB, EDAR, YIF1B, ANXA13, CACNG1, PIM1, NELFE, FUCA1, JMJD6, PLPP5, CRTAM, FOXD4L3, RANBP9, KTN1, YIPF2, POGZ, GAGE2D, SRPK2, SERINC3, SPOPL, PPM1A, GSTT2B, ZFP91, NR1D1,
ANKRD39, SOD3, C9, STAT4, CAPN14, PRSS42P, ENPP4, PDE6A, ZBTB14, KANSL3, EIF3J, SNW1, RAD52, C14orf93, CCT8, MROH6, C16orf86, GPX1, AATF, HDGF, FERMT2, SAV1, SRD5A3, UBQLN4, METTL26,
NUP42, GPC4, CLEC10A, MRPL58, SRPX2, CCNT1, NCAM2, KCMF1, SELENOM, POP7, FOXJ3, NAA16, TBX1, RPS24, PSG3, TACC1, H2BC26, FRMPD1, ANO10, LDHAL6A, SFI1, TMEM47, SRSF5, GRIN2C, TCF12,
POLR3B, PARVA, TMEM74, MAP1A, MIB2, PPP1R27, CNTROB, SDCCAG8, FGF5, TSSC4, FAM47A, PARD3B, PRDX4, APPL2, SEC24C, USH1C, DNAJC5, TTC4, SLC40A1, DCHS1, BTBD10, LIPK, PP2D1, HNRNPM, SOX30,
GPC3, FAAH2, LMLN, GEMIN2, XRCC1, DPY19L4, FGD2, NOP53, PRPF3, RXFP3, CERS2, CDH5, COX4I2, LEMD3, ZMYM3, RABAC1, HJURP, C19orf25, SQSTM1, HMGA1, C8orf82, NINJ2, TRIOBP, RYBP, MAN1B1,
TIMMDC1, MAGI3, NDUFA12, MUC13, PERM1, PPP4R3A, SRXN1, RICTOR, TFRC, CEACAM21, FIGNL1, GPR156, TEDC1, MYL12B, FHIP1A, PDE6G, CYP2E1, METAP1D, PDCD10, SMPDL3A, DNAI4, ABCA6, DEXI, PABPC4, TRAPPC9,
NKX6-2, HSPD1, TMEM235, MFSD2B, ADD2, SLC38A5, CDHR5, C1QTNF4, MOV10, RGPD4, CDK5RAP2, TMEM17, TXLNA, SMIM20, ANO3, TACSTD2, RPS6KA4, GGCT, PURG, OR6B1, DHRS4, THAP10, ASF1B, NEIL2, SELP,
WDR47, ORC1, SSC4D, GSTZ1, FUBP3, ABCB9, NPDC1, FAHD2B, BOLA1, BRWD1, PIH1D1, RHBDF1, REEP4, EPC1, CTNNB1, NUDT13, RGS2, TTLL6, PRPSAP2, METTL8, TRPC4AP, RBM3, TNFRSF1A, NLE1, GNG5B,
CERS1, RIF1, GSTM3, SLC35A4, SLC39A13, PCNX2, RBM33, H0Y5Z1, TRIM26, RNF19B, SLC39A10, SLC25A30, TWSG1, JAKMIP3, RPS2, TMTC4, COL28A1, CRYBG3, GLI3, TRANK1, HEATR4, HECTD4, ENPP7, ARHGAP10, ARHGAP44,
GLT8D2, ZNF862, SYDE1, MOSPD2, PCDHB14, EXOC2, CDCA7, CRX, SLC22A15, FKBP11, GRIP1, PUS7L, PKN1, ARHGAP5, TBC1D2, TPCN1, SCTR, EYA4, YK019, COL3A1, DIAPH1, LIN54, COLEC10, TASOR, SPICE1,
CDH17, TRMT112, NCAN, NDFIP2, SLC22A14, CHL1, RPL3, C4orf50, ABHD4, HRH1, ARHGAP9, PHB2, CCL13, F8WD29, ESF1, CILK1, PCDH7, PSMA4, MYBL2, EMILIN2, LTK, B8ZZY5, ZNG1F, LRRC34, CFD,
CNPY3, ABCG8, BDH1, EEF1AKMT1, ATP5MK, LGALS7, KCNH8, PRPS1, UBALD1, TUFM, STIMATE-MUSTN1, HSPB7, TMEM196, GKAP1, POTEJ, TRAPPC6A, PSMA8, SLC16A9, MSMP, TCF19, LEF1, CYP4F11, CLIP4, PLA2G10, OBSCN-AS1,
IFT38, NXF1, MATN2, C20orf96, GNA11, HOXA3, XKR8, SLC41A2, TRIP4, CNTNAP1, RNF212, DVL1, ZNF106, MAP6D1, MAP3K7, CLEC1A, ARFGEF1, DIPK2B, FEM1A, SECISBP2, NUP93, ITM2B, SLAIN2, COPS6, PROSER2,
NAV1, MAGEB18, ZNF441, RAC1, STAT3, TET1, ESD, FNIP2, SLC14A1, TRAPPC12, SETD7, IFT52, HSPA9, RHOJ, TOMM22, CD63, U2SURP, SEC11A, RANBP3, RWDD2A, F8VRJ9, DDX23, DNAJC14, DPH3, MAP3K1,
PADI2, RASGRP2, DPP8, SNX30, STUB1, CD300E, SLC17A7, EHBP1, APBB1, RBM14, IDH3B, COL8A1, NPM1, LIN7C, FANCE, USP54, ZC3H12C, ENTR1, EIF4E2, COIL, GPAT4, SIRPD, FBXO34, PSMD13, C19orf47,
CC2D1A, PGLYRP4, MMUT, MT-CO1, DNAI7, KLC4, SYT16, ZFPL1, BTBD6, COG2, VNN3P, ALDH3B2, FOXL1, C3orf38, IL1B, GPR19, ZNF12, PLOD1, EPHX2, FKBP4, ICMT, PIWIL3, EXPH5, DPRX, DMBT1,
PIK3CG, NIPSNAP3B, SPIN2B, ASCL3, SDC4, OSCP1, MARS2, CCDC85C, TRIM65, ZNF772, PCGF5, MDC1, USP7, UACA, HLA-F, CDH22, CCT2, ELSPBP1, ZKSCAN7, WNK4, TUBB4B, PCNA, ALPL, OR7C2, SEPSECS,
SLC18B1, FASLG, CDH3, ABCA13, LRRC18, RFX1, EXTL3, LY6G5B, NDUFB11, IPO13, F8, TENM3, DUSP8, ANAPC7, SUN2, MYO1C, Q6ZRL6, BHLHE41, RAB20, GRK5, TFAP2A, DONSON, EIF2AK1, INA, TAF7

Gene set: Stomach
